# typical adult-onset autosomal dominant demyelinating leukodystrophy

Organism: Rattus norvegicus
Source: Rat Genome Database disease ontology annotations
Evidence codes: ISO sequence orthology; ISS sequence or structural similarity

An adult onset demyelinating leukodystrophy characterized by autonomic abnormalities, pyramidal and cerebellar dysfunction, and symmetric demyelination of the CNS, presenting in the fourth or fifth decade of life, and that has material basis in a heterozygous tandem genomic duplication on chromosome 5q23 that results in an extra copy of the lamin B1 gene (LMNB1), but also alters regulatory sequences that affect expression of other genes.

Genes annotated directly (5):
- Lmnb1 (lamin B1): ISO PMID:16951681; ISO from ClinVar PMID:25741868; ISS from MouseDO
- Adar (adenosine deaminase, RNA-specific): ISO from ClinVar PMID:15955093
- Htra1 (HtrA serine peptidase 1): ISO from ClinVar
- Eif2b5 (eukaryotic translation initiation factor 2B subunit epsilon): ISO from ClinVar PMID:25741868
- Notch3 (notch receptor 3): ISO from ClinVar PMID:15834040

Identifier: DOID:0060785
Synonyms: ADLD; adult-onset autosomal dominant demyelinating leukodystrophy; adult-onset autosomal dominant leukodystrophy; adult-onset leukodystrophy; autosomal-dominant or late-onset type Pelizaeus-Merzbacher disease; multiple sclerosis-like disorder
Parent terms: is a autosomal dominant disease; is a adult onset demyelinating leukodystrophy
